TRIM59
Homo sapiens, miEAA, miRTarBase mature

microRNAs (35):
hsa-miR-106a-3p, hsa-miR-1244, hsa-miR-1247-3p, hsa-miR-1252-3p, hsa-miR-130a-5p, hsa-miR-130b-3p, hsa-miR-142-5p, hsa-miR-148a-3p, hsa-miR-186-5p, hsa-miR-1908-5p, hsa-miR-192-5p, hsa-miR-19b-3p, hsa-miR-21-5p, hsa-miR-215-5p, hsa-miR-23a-3p, hsa-miR-23b-3p, hsa-miR-23c, hsa-miR-302c-5p, hsa-miR-30b-5p, hsa-miR-3133, hsa-miR-340-5p, hsa-miR-4327, hsa-miR-4508, hsa-miR-4511, hsa-miR-4789-3p,
hsa-miR-499a-3p, hsa-miR-499b-3p, hsa-miR-5186, hsa-miR-5590-3p, hsa-miR-562, hsa-miR-5680, hsa-miR-663a, hsa-miR-6787-5p, hsa-miR-744-5p, hsa-miR-769-5p
